Compound: PD086000
Species: Homo sapiens
Database: Probes & Drugs

Targets (5):
- MAPT (microtubule associated protein tau): biochemical pActivity 6.25
- FFP: biochemical pActivity 4.4
- RAB9A (RAB9A, member RAS oncogene family): biochemical pActivity 7.0
- PLCG2 (phospholipase C gamma 2): cellular pActivity 5.4
- SMN1 (survival of motor neuron 1, telomeric): biochemical pActivity 6.15
